Organism: Homo sapiens
Source: miEAA, miRWalk Diseases mature

microRNAs (1):
- hsa-miR-21-5p

microRNA set: Coronary Disease
